immunodeficiency 30
Homo sapiens, Rat Genome Database disease ontology annotations

A T cell and NK cell immunodeficiency characterized by absence of responses to IL12 and IL23 in T calls and NK cells that has material basis in homozygous or compound heterozygous mutation in the IL12RB1 gene on chromosome 19p13.11.

Identifier: DOID:0111990
Synonyms: IL12RB1 Deficiency; IMD30; Mendelian susceptibility to interleukin 12 receptor beta 1 deficiency; Mendelian susceptibility to mycobacterial diseases due to complete IL12RB1 deficiency; MSMD due to complete IL12RB1 deficiency; MSMD due to complete interleukin 12 receptor beta 1 deficiency
Parent terms: is a autosomal recessive disease; is a T cell and NK cell immunodeficiency
Evidence codes: IAGP association of genotype and phenotype

Genes annotated directly (1):
- IL12RB1 (interleukin 12 receptor subunit beta 1): IAGP from ClinVar; IAGP from OMIM; IAGP from ClinVar PMID:11313259; 10 more
